negative regulation of mast cell degranulation
Sus scrofa, Gene Ontology annotations

Any process that stops, prevents, or reduces the rate of mast cell degranulation.

Identifier: GO:0043305
Synonyms: down regulation of mast cell degranulation; down-regulation of mast cell degranulation; downregulation of mast cell degranulation; negative regulation of mast cell granule exocytosis
Parent terms: is a negative regulation of myeloid leukocyte mediated immunity; is a negative regulation of leukocyte degranulation; is a regulation of mast cell degranulation
Regulates: negatively regulates mast cell degranulation
Aspect: biological process
Evidence codes: IEA electronic annotation

Genes annotated directly (1):
- CD84 (CD84 molecule): involved in, IEA
